Organism: Homo sapiens
Source: GenCC gene-disease validity submissions

Genes (1):
- LDB3 (LIM domain binding 3): limited (autosomal dominant, ClinGen) PMID:10391924 PMID:10427098; strong (autosomal dominant, PanelApp Australia) PMID:14660611 PMID:14662268

Disease: dilated cardiomyopathy 1C
Identifier: MONDO:0011094
